Disease: geleophysic dysplasia
Species: Homo sapiens
Database: GenCC gene-disease validity submissions
Identifier: MONDO:0000127

Genes (3):
- ADAMTSL2 (ADAMTS like 2): supportive (autosomal dominant, Orphanet) PMID:20301776
- FBN1 (fibrillin 1): supportive (autosomal dominant, Orphanet) PMID:20301776 PMID:21683322
- LTBP3 (latent transforming growth factor beta binding protein 3): supportive (autosomal dominant, Orphanet) PMID:27068007
